Auditory Perceptual Disorders
Rattus norvegicus, Rat Genome Database disease ontology annotations

Acquired or developmental cognitive disorders of AUDITORY PERCEPTION characterized by a reduced ability to perceive information contained in auditory stimuli despite intact auditory pathways. Affected individuals have difficulty with speech perception, sound localization, and comprehending the meaning of inflections of speech.

Identifier: DOID:9002886
Synonyms: Acoustic Perceptual Disorder; Acoustic Perceptual Disorders; Auditory Comprehension Disorder; Auditory Comprehension Disorders; Auditory Inattention; Auditory Inattentions
Parent terms: is a cognitive disorder; is a Perceptual Disorders; is a Central Auditory Diseases
Evidence codes: ISO sequence orthology

Genes annotated directly (2):
- Chrna7 (cholinergic receptor nicotinic alpha 7 subunit): ISO from CTD PMID:10578459
- Vsx1 (visual system homeobox 1): ISO from CTD PMID:15051220
